γ-glutamyl cycle
Saccharomyces cerevisiae, YeastCyc, ConsensusPathDB

Genes (4):
DUG1, GSH1, GSH2, OXP1
